microRNA set: OLA1
Species: Homo sapiens
Database: miEAA, NPInter mature

microRNAs (8):
- hsa-miR-1321
- hsa-miR-185-3p
- hsa-miR-1972
- hsa-miR-3202
- hsa-miR-4261
- hsa-miR-4306
- hsa-miR-513b-5p
- hsa-miR-877-3p
